PD230256
Homo sapiens, Probes & Drugs

Targets (19):
- ALDH1A1 (aldehyde dehydrogenase 1 family member A1): biochemical pActivity 5.1
- ALOX15 (arachidonate 15-lipoxygenase): biochemical pActivity 4.8
- BLM (BLM RecQ like helicase): biochemical pActivity 4.9
- FFP: biochemical pActivity 4.35
- FTL (ferritin light chain): biochemical pActivity 4.65
- HPGD (15-hydroxyprostaglandin dehydrogenase): biochemical pActivity 4.95
- HSD17B10 (hydroxysteroid 17-beta dehydrogenase 10): biochemical pActivity 4.75
- IMPA1 (inositol monophosphatase 1): biochemical pActivity 6.8
- KMT2A (lysine methyltransferase 2A): biochemical pActivity 4.82
- L3MBTL1 (L3MBTL histone methyl-lysine binding protein 1): biochemical pActivity 4.5
- MAPT (microtubule associated protein tau): biochemical pActivity 4.7
- MEN1 (menin 1): biochemical pActivity 4.82
- NPSR1 (neuropeptide S receptor 1): biochemical pActivity 4.5
- PKM (pyruvate kinase M1/2): biochemical pActivity 5.05
- POLB (DNA polymerase beta): biochemical pActivity 4.7
- RECQL (RecQ like helicase): biochemical pActivity 4.4
- TGR: biochemical pActivity 4.9
- TSHR (thyroid stimulating hormone receptor): biochemical pActivity 5.4
- USP2 (ubiquitin specific peptidase 2): biochemical pActivity 4.55
